Set: ubqln1
Organism: Homo sapiens
Source: Harmonizome dataset GeneRIF Biological Term Annotations
Set type: biological term
Association: gene-biological term associations from literature-supported statements describing functions of genes
Measurement: association by literature curation
ubiquilin 1. This gene encodes an ubiquitin-like protein (ubiquilin) that shares a high degree of similarity with related products in yeast, rat and frog. Ubiquilins contain an N-terminal ubiquitin-like domain and a C-terminal ubiquitin-associated domain. They physically associate with both proteasomes and ubiquitin ligases, and thus are thought to functionally link the ubiquitination machinery to the proteasome to affect in vivo protein degradation. This ubiquilin has also been shown to modulate accumulation of presenilin proteins, and it is found in lesions associated with Alzheimer's and Parkinson's disease. Two transcript variants encoding different isoforms have been found for this gene. [provided by RefSeq, Jul 2008] (NCBI Entrez Gene Database, 29979)

Genes (3):
UBQLN1, ABCA1, UBQLN4
